# regulation of nucleus size (GO:0097298)

Organism: Drosophila melanogaster
Source: FlyEnrichr library GO Biological Process GeneRIF
Set type: genes linked to the term through PubMed papers that mention both

Genes (16):
tor, hpo, Rab11, Mitf, cg, EcR, tefu, CycE, Tctp, br, sd, yki, pav, Mef2, Cf2, tum
